Organism: Homo sapiens
Source: GenCC gene-disease validity submissions

Genes (1):
- PMS2: strong (autosomal recessive, Labcorp Genetics (formerly Invitae)) PMID:21376568 PMID:24362816; definitive (autosomal recessive, G2P) PMID:7661930 PMID:26318770

Disease: mismatch repair cancer syndrome 4
Identifier: MONDO:0030843
